Gene list: SKNDZ
Species: Homo sapiens
Database: Harmonizome dataset CCLE Cell Line Gene Mutation Profiles
Description: Neuroblastoma cell line derived in 1978 from a bone marrow metastasis from a 2 years old caucasian female child with poorly differentiated embryonal neuroblastoma. (BRENDA Tissue and Enzyme Source Ontology, BTO_0004217)
Set type: cell line
Association: gene-cell line associations by mutation of gene in cell line
Measurement: gene mutation by hybrid capture sequencing

Genes (89):
- STK31 (serine/threonine kinase 31)
- MYH11 (myosin heavy chain 11)
- TNFRSF12A (TNF receptor superfamily member 12A)
- ADAM17 (ADAM metallopeptidase domain 17)
- ERBB3 (erb-b2 receptor tyrosine kinase 3)
- TNF (tumor necrosis factor)
- VEGFC (vascular endothelial growth factor C)
- FGFR3 (fibroblast growth factor receptor 3)
- SOX10 (SRY-box transcription factor 10)
- MAP2K1 (mitogen-activated protein kinase kinase 1)
- SIK2 (salt inducible kinase 2)
- LMO1 (LIM domain only 1)
- NFATC1 (nuclear factor of activated T cells 1)
- BIRC6 (baculoviral IAP repeat containing 6)
- GLYATL2 (glycine-N-acyltransferase like 2)
- NR1H2 (nuclear receptor subfamily 1 group H member 2)
- BRD2 (bromodomain containing 2)
- ETV1 (ETS variant transcription factor 1)
- PMS2 (PMS1 homolog 2, mismatch repair system component)
- GUCY2C (guanylate cyclase 2C)
- PRKG2 (protein kinase cGMP-dependent 2)
- FBN2 (fibrillin 2)
- CSNK1G2 (casein kinase 1 gamma 2)
- GRIA3 (glutamate ionotropic receptor AMPA type subunit 3)
- CTBP2 (C-terminal binding protein 2)
- PSEN1 (presenilin 1)
- TRPS1 (transcriptional repressor GATA binding 1)
- PIK3R1 (phosphoinositide-3-kinase regulatory subunit 1)
- MAML3 (mastermind like transcriptional coactivator 3)
- CD44 (CD44 molecule (IN blood group))
- KIAA1549 (KIAA1549)
- COL18A1 (collagen type XVIII alpha 1 chain)
- EP300 (EP300 lysine acetyltransferase)
- PGGT1B (protein geranylgeranyltransferase type I subunit beta)
- AKAP12 (A-kinase anchoring protein 12)
- MAP3K13 (mitogen-activated protein kinase kinase kinase 13)
- DLC1 (DLC1 Rho GTPase activating protein)
- PRKDC (protein kinase, DNA-activated, catalytic subunit)
- MAP3K2 (mitogen-activated protein kinase kinase kinase 2)
- BCL3 (BCL3 transcription coactivator)
- CLTCL1 (clathrin heavy chain like 1)
- CYP19A1 (cytochrome P450 family 19 subfamily A member 1)
- DACH1 (dachshund family transcription factor 1)
- LCK (LCK proto-oncogene, Src family tyrosine kinase)
- BTG1 (BTG anti-proliferation factor 1)
- PAX3 (paired box 3)
- BID (BH3 interacting domain death agonist)
- RPS6KA5 (ribosomal protein S6 kinase A5)
- ITPR2 (inositol 1,4,5-trisphosphate receptor type 2)
- LATS2 (large tumor suppressor kinase 2)
- MAP3K1 (mitogen-activated protein kinase kinase kinase 1)
- ADAM28 (ADAM metallopeptidase domain 28)
- ATR (ATR checkpoint kinase)
- NPM1 (nucleophosmin 1)
- IGF1R (insulin like growth factor 1 receptor)
- RAPGEF2 (Rap guanine nucleotide exchange factor 2)
- CDK10 (cyclin dependent kinase 10)
- FMN2 (formin 2)
- UBE3B (ubiquitin protein ligase E3B)
- TNKS2 (tankyrase 2)
- TRIM33 (tripartite motif containing 33)
- TTBK1 (tau tubulin kinase 1)
- CACNB2 (calcium voltage-gated channel auxiliary subunit beta 2)
- ILK (integrin linked kinase)
- PIK3C2G (phosphatidylinositol-4-phosphate 3-kinase catalytic subunit type 2 gamma)
- NEK3 (NIMA related kinase 3)
- KAT6B (lysine acetyltransferase 6B)
- OR2L13 (olfactory receptor family 2 subfamily L member 13)
- STK25 (serine/threonine kinase 25)
- COL3A1 (collagen type III alpha 1 chain)
- EPHA6 (EPH receptor A6)
- ALPK2 (alpha kinase 2)
- NPR1 (natriuretic peptide receptor 1)
- NCOA3 (nuclear receptor coactivator 3)
- CXCL12 (C-X-C motif chemokine ligand 12)
- NUMA1 (nuclear mitotic apparatus protein 1)
- LYN (LYN proto-oncogene, Src family tyrosine kinase)
- MAP3K14 (mitogen-activated protein kinase kinase kinase 14)
- TTN (titin)
- NCAM1 (neural cell adhesion molecule 1)
- AAK1 (AP2 associated kinase 1)
- TLK1 (tousled like kinase 1)
- NSD2 (nuclear receptor binding SET domain protein 2)
- CHL1 (cell adhesion molecule L1 like)
- FANCC (FA complementation group C)
- SHH (sonic hedgehog signaling molecule)
- CEP43 (centrosomal protein 43)
- RECQL4 (RecQ like helicase 4)
- TET2 (tet methylcytosine dioxygenase 2)
